# Disorders of optic nerve and visual pathways

Organism: Homo sapiens
Source: Enrichr library PheWeb 2019
Set type: genes mapped to variants associated with a trait
Resource: http://pheweb.sph.umich.edu/

Genes (26):
SVIL VSTM2L SPRY2 SIPA1L2 COL13A1 VAPA CELF5 CBLN1 TNFSF18 ARL10 SORCS1 RP11-201K10.3 RASSF9 OLFM3 TRPC4 NCAM2 EYS ZNF257 APBA1 SUGP1 EFNA1 PDCD1LG2 AOAH PAX3 HPSE2
TRIM46
